GO term: COPII-coated vesicle budding
Species: Dictyostelium discoideum
Database: Gene Ontology annotations
Description: The evagination of an endoplasmic reticulum membrane, resulting in formation of a COPII-coated vesicle.
Identifier: GO:0090114
Parent terms: is a vesicle budding from membrane; part of endoplasmic reticulum to Golgi vesicle-mediated transport
Child terms with annotated genes: COPII-coated vesicle cargo loading (7)
Aspect: biological process
Evidence codes: IBA biological aspect of ancestor; IEA electronic annotation

Genes annotated directly (2):
- sec13 (WD40 repeat-containing protein): involved in, IBA
- sec23 (hypothetical protein): involved in, IEA

Further genes annotated to more specific terms (6):
- DDB_G0271044 (hypothetical protein)
- DDB_G0282209 (type A von Willebrand factor domain-containing protein)
- DDB_G0292396 (hypothetical protein)
- sec24 (hypothetical protein)
- sec24l (hypothetical protein)
- sec31 (WD40 repeat-containing protein)
